Disease: alveolar echinococcosis
Species: Xenopus laevis
Database: Alliance of Genome Resources disease annotations
Description: An echinococcosis that is caused by the larvae of Echinococcus multilocularis affecting the liver as a slow growing, destructive tumor, with abdominal pain, biliary obstruction, and occasionally metastatic lesions into the lungs and brain.
Identifier: DOID:12148
Synonyms: alveolococcosis; multilocular hydatid; small fox tapeworm
Parent terms: is a echinococcosis; is a liver disease; is a lung disease; is a Hepatic Echinococcosis; is a brain disease
Evidence codes: IEA electronic annotation

Associated genes (3):
- tlr2.L (toll like receptor 2 L homeolog): marker via orthology, IEA based on TLR2 (Hsa)
- tlr2.S (toll like receptor 2 S homeolog): marker via orthology, IEA based on TLR2 (Hsa)
- timd4.L (T cell immunoglobulin and mucin domain containing 4 L homeolog): marker via orthology, IEA based on TIMD4 (Hsa)
